# fetal encasement syndrome

Organism: Drosophila melanogaster
Source: Alliance of Genome Resources disease annotations
Evidence codes: IEA electronic annotation

A syndrome that has material basis in homozygous mutation in the CHUK gene on chromosome 10q24 and is characterized by multiple fetal malformations including defective face and seemingly absent limbs, which are bound to the trunk and encased under the skin.

Associated genes (1):
- IKKbeta (I-kappaB kinase beta): implicated via orthology, IEA based on CHUK (Hsa), Chuk (Mmu)

Identifier: DOID:0060647
Synonyms: cocoon syndrome
Parent terms: is a autosomal recessive disease; is a syndrome; is a Skin Abnormalities; is a Fetal Diseases; is a Congenital Limb Deformities; is a Craniofacial Abnormalities
